Elevated 8(9)-cholestenol
Homo sapiens, Human Phenotype Ontology gene annotations

Identifier: HP:0003465
Parent terms: is a Abnormal circulating cholesterol concentration

Genes with this phenotype in their diseases (2):
- EBP (EBP cholestenol delta-isomerase): MEND syndrome (ORPHA:401973, very frequent); X-linked chondrodysplasia punctata 2 (OMIM:302960)
- NSDHL (NAD(P) dependent 3-beta-hydroxysteroid dehydrogenase NSDHL): CHILD syndrome (OMIM:308050, occasional)
